autosomal recessive intellectual developmental disorder 70
Xenopus tropicalis, Alliance of Genome Resources disease annotations

An autosomal recessive intellectual developmental disorder that is characterized primarily by impaired intellectual developmen and that has material basis in homozygous mutation in the RSRC1 gene on chromosome 3q25.

Identifier: DOID:0081231
Synonyms: Mental Retardation, Autosomal Recessive 70; MRT70; RSRC1-related disorder
Parent terms: is a autosomal recessive intellectual developmental disorder
Evidence codes: IEA electronic annotation

Associated genes (1):
- rsrc1 (arginine/serine-rich coiled-coil 1): implicated via orthology, IEA based on RSRC1 (Hsa)
